Structure: mesencephalic nucleus of trigeminal nerve
Species: Danio rerio
Database: Alliance of Genome Resources curated wild-type expression
Description: Sensory trigeminal nucleus located at the tectal ventricle near the synencephalon and optic tectum  that contains large pyriform neurons.  The sensory fibers of the large pyriform neurons that run peripherally in the trigeminal nerve.
Identifier: ZFA:0000312
Synonyms: mesencephalic nuclei of trigeminal nerves
Parent terms: is a sensory trigeminal nucleus
Aspect: zebrafish anatomy

Genes expressed here (4):
- tlx3a (T cell leukemia homeobox 3a): (Pharyngula:Prim-5, RNA in situ) PMID:25179866
- pou4f1 (POU class 4 homeobox 1): (Pharyngula:Prim-5, RNA in situ) PMID:25179866
- isl1a (ISL LIM homeobox 1a): (Segmentation:20-25 somites, RNA in situ) PMID:25179866; (Pharyngula:Prim-5, RNA in situ) PMID:25179866
- drgx (dorsal root ganglia homeobox): (Segmentation:20-25 somites, RNA in situ) PMID:25179866; (Pharyngula:Prim-5, RNA in situ) PMID:25179866
